Transcription factor: ARID3A (AT-rich interaction domain 3A)
Species: Homo sapiens
Database: ChEA3 tissue library, hematopoietic
Content: genes co-expressed with the factor in samples of this tissue

Co-expressed genes (300):
SPATA4, RP4-569D19.5, CXCL14, AC006509.7, BTBD9, PCDHGA10, MSX1, ZNF688, TTC28, NABP1, RP11-113I24.1, MIXL1, SOX11, LRTM1, RP13-93L13.2, GABBR2, FADS3, HEPACAM, NEUROD2, SDC3, EYA1, CELF4, NEUROD1, PDGFA, SLC60A2P1,
KLLN, SLITRK2, CAMK2B, BTBD7P1, RP11-93O17.2, PPARA, SHOX, PLCE1, RAB12, ZNF414, GPM6A, SLITRK4, RPSAP48, RP11-179A10.2, FAM107A, BAP1, MICC, RP11-524L6.3, RP11-44M6.3, AMFR, HSPA4, NDUFA5P7, KSR1P1, GU182354.3, DUX4L12,
SLC25A1P2, RP11-105L10.1, RP11-483E23.12, RP11-536P16.11, CH17-184J24.5, CTB-147N14.7, AC063956.1, AC063956.2, RP4-608O15.3, IGHVII-62-1, RP11-17E15.1, CTD-2057D4.2, RP11-42I10.3, RP11-529J17.5, TSPY21P, AC005042.1, AC006499.9, AC007322.5, AC008622.1, AC008641.1, AC011380.1, AC012363.1, AC016734.1, AC018902.1, AC022210.1,
AC026449.1, AC055866.1, AC069499.1, AC073130.2, AC091304.1, AC098784.1, AC104581.1, AC105009.1, AC126407.1, AL049872.1, AL138751.1, AL158839.1, AL356135.1, AP001888.1, CR759815.1, CR847794.1, CT476828.15, CT476828.7, CT476828.8, CTD-2031P19.4, GU182354.5, GU182358.3, HCG19P, IGHD1-1, IGHD1-14,
IGHD1-20, IGHD1-26, IGHD1-7, IGHD1OR15-1A, IGHD1OR15-1B, IGHD2-21, IGHD4-11, IGHD4-17, IGHD4-23, IGHD4-4, IGHD4OR15-4A, IGHD4OR15-4B, IGHD5-12, IGHD5-18, IGHD5-24, IGHD5-5, IGHD5OR15-5A, IGHD5OR15-5B, IGHD6-13, IGHD6-19, IGHD6-25, IGHD6-6, IGHD7-27, IGHV1OR16-2, IGHVIII-22-2,
KRT18P53, NMTRS-TGA3-1, RP1-66C13.2, RP11-145M9.2, RP11-157B13.10, RP11-23E10.5, RP11-324E6.8, RP11-395E19.5, RP11-432M8.4, RP11-435I10.6, RP11-467N20.8, RP11-552E4.4, RP6-166C19.17, RP6-166C19.18, RP6-166C19.20, RP6-166C19.23, RPL41P5, TRBD1, TRDD1, TRDD2, TRDD3, TSPY16P, USP9YP22, USP9YP24, WI2-1043J20.1,
CTD-2579N5.4, FXYD6P3, AC087651.1, GS1-388B5.8, RP11-627K11.5, RP13-177J6.1, RP13-177J6.2, ELOCP4, AC087499.8, CT47A6, RP5-1193P9.2, ELOCP13, RP11-485B17.12, KRTAP9-11P, RP11-507A3.1, TRAPPC2P9, GU182352.6, CH17-223I5.7, RP1-37N7.7, TSPY18P, TSPY19P, RP11-790L1.3, AC009947.2, AC006335.10, RP4-667H12.4,
CYP3A137P, RP11-153F5.2, AL135842.1, KRTAP5-14P, RP11-492L8.1, RP11-373F14.2, REXO1L4P, RP5-1014O16.9, AC010154.2, RPS27AP14, PRAMEF28P, RP1-232L24.5, RP11-1236K1.11, PLA2G12AP2, RP11-568A7.1, CTD-2194M22.1, AP000351.4, RP5-901A4.5, RP11-726G23.8, RP6-166C19.12, RP6-166C19.13, RP6-166C19.15, RP6-166C19.16, RP6-166C19.19, RP6-166C19.21,
RP11-932O9.3, RP1-138A5.2, RP11-216P16.4, AC137527.2, OR9G2P, RP11-657G5.2, RP1-202I21.3, RP11-1437A8.7, RP11-23E10.7, MRPS17P3, RP11-564H18.1, RP11-700E23.3, RP11-167H9.1, AGPAT5P1, ELOCP5, RP11-521D12.4, RP11-160K17.1, LMO3, AC007274.5, GU182353.5, AC007557.5, RP13-359K18.1, GU182355.5, RP11-148O7.2, CTD-2331H12.9,
USP9YP8, RP11-14J16.1, RP11-450H5.4, RP13-34L8.8, HLA-N, AC009121.1, RP1-107N3.2, RP11-144A16.4, RP11-75A5.1, REXO1L5P, RP1-209B9.2, AC004386.3, RP11-468N14.8, MTND5P22, CTC-457E21.7, CH17-184J24.3, CH17-184J24.4, CH17-220P3.1, CH17-220P3.2, CH17-220P3.3, RP11-232A1.2, CRPP1, HNRNPA1P54, TAAR7P, RP11-475F14.1,
AL133475.1, ELOCP17, RP11-295P22.3, ELOCP10, ELOCP34, AC009518.3, RP11-29A2.1, HLA-DQB3, RP11-366N18.2, RP11-370P15.1, AC006445.1, RP3-393B19.1, RP11-408E5.6, MTCO3P46, TRIM60P10Y, WBP1LP5, RP11-484M3.5, BCDIN3D, RP11-37O16.8, RP11-121C1.1, RBM22P7, RP11-114H7.3, RCC2P2, IGHD2OR15-2A, IGHD2OR15-2B,
IGHVIII-25-1, HMGN1P34, ARL5AP1, RP11-278L15.4, RP11-326A19.2, REXO1L9P, FGFR3P1, IGKV3-34, RP11-147B8.3, RP11-510N19.3, RP5-1021I20.7, GS1-388B5.6, RP11-468N14.7, ELOCP11, ELOCP16, TSPY24P, AC007274.2, LCE3B, KRTAP20-1, HSPE1P24, GAPDHP53, TSPY17P, DEFB117, LLNLF-136C3.1, YIPF4
